Organism: Homo sapiens
Source: Enrichr library ClinVar 2025
Set type: genes associated with a disease
Resource: https://www.ncbi.nlm.nih.gov/clinvar/

Genes (45):
ABRAXAS1, ARTN, ATM, BARD1, BMPR1A, BRCA1, BRCA2, BRIP1, CASR, CHEK2, DICER1, FANCA, FANCC, FANCF, FANCI, FBXO11, FZR1, KIF1B, MC1R, MLH1, MSH2, MSH6, MUTYH, PAH, PALB2,
PMS2, POLD1, POLE, POLH, PRKDC, PROC, PTEN, RAD50, RAD51C, RAD51D, RECQL4, RET, SLX4, SMAD4, SMARCA4, STK11, TERT, TP53, TSC1, WRN

Gene list: MALIGNANT TUMOR OF BREAST
